19147588-Table2
Homo sapiens, Harmonizome dataset GeneSigDB Published Gene Signatures

Study: PMID:19147588
Link: http://genesigdb.org/genesigdb/signaturedetail.jsp?signatureId=19147588-Table2
Set type: PubMedID
Association: gene-PubMedID associations by PubMedID of publication reporting gene signature
Measurement: association by data aggregation

Genes (23):
- GZF1 (GDNF inducible zinc finger protein 1)
- BATF3 (basic leucine zipper ATF-like transcription factor 3)
- NCOA4 (nuclear receptor coactivator 4)
- ARID2 (AT-rich interaction domain 2)
- MORF4L1 (mortality factor 4 like 1)
- ZNF280D (zinc finger protein 280D)
- ZNF165 (zinc finger protein 165)
- MCM4 (minichromosome maintenance complex component 4)
- KMT2C (lysine methyltransferase 2C)
- LCOR (ligand dependent nuclear receptor corepressor)
- ELF5 (E74 like ETS transcription factor 5)
- NKX3-1 (NK3 homeobox 1)
- TCEAL1 (transcription elongation factor A like 1)
- ZNF281 (zinc finger protein 281)
- SRF (serum response factor)
- ZNF184 (zinc finger protein 184)
- PRDM2 (PR/SET domain 2)
- FOXA1 (forkhead box A1)
- POLR1H (RNA polymerase I subunit H)
- GTF3C2 (general transcription factor IIIC subunit 2)
- RBL1 (RB transcriptional corepressor like 1)
- MED21 (mediator complex subunit 21)
- NFIX (nuclear factor I X)
